ZNF658 (Homo sapiens): relations recorded in curated interaction databases

ZNF658 interacts with CUL3 (BioGRID) [PMID 35563538]; DNAJB5 (BioGRID) [PMID 33961781]; GOLGA2 (IntAct/BioGRID) [PMID 29568061]; NDOR1 (BioGRID) [PMID 33961781]; RNF4 (BioGRID) [PMID 29180619]; TRIM28 (IntAct/BioGRID) [PMID 28514442, 33961781, 35271311]; TRIM39 (BioGRID) [PMID 33961781].